cardiac muscle cell proliferation
Homo sapiens, Harmonizome dataset GO Biological Process Annotations 2015

The expansion of a cardiac muscle cell population by cell division. (Gene Ontology, GO_0060038)

Link: http://amigo.geneontology.org/amigo/term/GO:0060038
Set type: biological process

Genes (13):
BMP10, DIPK2A, FOXC1, FOXC2, NDRG4, NKX2-5, NOTCH1, PRKAR1A, RXRB, SMAD1, TENM4, TGFB2, TGFBR3
